# response to ischemia

Organism: Mus musculus
Source: Gene Ontology annotations
Aspect: biological process
Evidence codes: IDA direct assay; IEA electronic annotation; IGI genetic interaction; IMP mutant phenotype; ISO sequence orthology; ISS sequence or structural similarity

Any process that results in a change in state or activity of an organism (in terms of movement, secretion, enzyme production, gene expression, etc.) as a result of a inadequate blood supply.

Genes annotated directly (38):
- Ndnf (neuron-derived neurotrophic factor): involved in, IDA PMID:24706764
- Panx2 (pannexin 2): acts upstream of or within, IGI with Panx1 PMID:22147915
- Camk2a (calcium/calmodulin-dependent protein kinase II alpha): acts upstream of or within, IMP (occurs in heart) PMID:23051746
- Nol3 (nucleolar protein 3 (apoptosis repressor with CARD domain)): involved in, IMP PMID:16505176
- Pik3cb (phosphatidylinositol-4,5-bisphosphate 3-kinase catalytic subunit beta): involved in, IMP (occurs in cardiac muscle cell) PMID:30496354
- Mef2c (myocyte enhancer factor 2C): involved in, ISS (occurs in CA1 field of hippocampus); ISO
- Hyou1 (hypoxia up-regulated 1): acts upstream of or within, IDA PMID:9748521 | involved in, IDA PMID:11231630
- Mir874 (microRNA 874): acts upstream of or within, IDA PMID:24462679
- Rest (RE1-silencing transcription factor): involved in, ISS; ISO
- Per2 (period circadian clock 2): involved in, IMP PMID:23977055
- Cib1 (calcium and integrin binding 1): involved in, IDA PMID:17975111
- Rock2 (Rho-associated coiled-coil containing protein kinase 2): involved in, IMP (occurs in brain microvascular endothelial cell; occurs in cerebral cortex; occurs in aortic endothelial cell) PMID:29353861
- Faim2 (Fas apoptotic inhibitory molecule 2): acts upstream of or within, IMP (occurs in CNS neuron (sensu Vertebrata)) PMID:21209208
- Trem2 (triggering receptor expressed on myeloid cells 2): involved in, IMP PMID:28592261
- Gpr31b (G protein-coupled receptor 31, D17Leh66b region): involved in, IMP PMID:29227475
- Panx1 (pannexin 1): acts upstream of or within, IGI with Panx2 PMID:22147915
- Aqp3 (aquaporin 3): acts upstream of or within, IDA PMID:24462679
- Ppif (peptidylprolyl isomerase F (cyclophilin F)): involved in, IMP PMID:15800626; IMP PMID:16103352
- Mlycd (malonyl-CoA decarboxylase): involved in, ISS; ISO; IEA
- Sirt5 (sirtuin 5): acts upstream of or within, IMP (occurs in heart) PMID:26388266
- Kcnj11 (potassium inwardly rectifying channel, subfamily J, member 11): acts upstream of or within, IMP PMID:24498880 | involved in, IEA
- Trp53 (transformation related protein 53): acts upstream of or within, IMP (occurs in heart) PMID:22044588
- Csf1 (colony stimulating factor 1 (macrophage)): involved in, IEA; ISO
- Cav1 (caveolin 1, caveolae protein): acts upstream of or within, IMP (occurs in brain) PMID:17293479
- Nppc (natriuretic peptide type C): involved in, IMP PMID:30586761
- Uchl1 (ubiquitin carboxy-terminal hydrolase L1): acts upstream of or within, IMP (occurs in retina) PMID:14695319
- Tigar (Trp53 induced glycolysis regulatory phosphatase): involved in, IDA PMID:24872551
- Npr3 (natriuretic peptide receptor 3): involved in, IMP PMID:30586761
- Kcnj8 (potassium inwardly-rectifying channel, subfamily J, member 8): acts upstream of or within, IMP PMID:21984445; IMP PMID:24498880; IMP PMID:30315808 | involved in, IEA
- Csf1r (colony stimulating factor 1 receptor): involved in, IDA (occurs in cerebral cortex) PMID:8922060
- Rcan1 (regulator of calcineurin 1): acts upstream of or within, IMP (occurs in cardiac muscle tissue) PMID:16648267
- Gpr35 (G protein-coupled receptor 35): involved in, IEA; ISO
- Popdc1 (popeye domain cAMP effector 1): involved in, IMP PMID:24066022
- Abraxas2 (BRISC complex subunit): involved in, IMP PMID:21195082; ISS; ISO
- Bcl2 (B cell leukemia/lymphoma 2): acts upstream of or within, IMP PMID:10488913 | involved in, IEA
- Cpeb4 (cytoplasmic polyadenylation element binding protein 4): involved in, IDA PMID:20937770
- Egr1 (early growth response 1): involved in, IMP PMID:11100120; ISO; IEA
- Slc8a2 (solute carrier family 8 (sodium/calcium exchanger), member 2): acts upstream of or within, IMP (occurs in CA1 field of hippocampus; occurs in hippocampal neuron) PMID:17884163

Genes annotated directly: involved in, ISO (10):
- Atp5if1 (ATP synthase inhibitory factor subunit 1)
- Bcl2l1 (BCL2-like 1)
- Cx3cl1 (C-X3-C motif chemokine ligand 1)
- Cx3cr1 (C-X3-C motif chemokine receptor 1)
- Hk1 (hexokinase 1)
- Map2k2 (mitogen-activated protein kinase kinase 2)
- P2rx2 (purinergic receptor P2X, ligand-gated ion channel, 2)
- P2rx4 (purinergic receptor P2X, ligand-gated ion channel 4)
- Ptk2b (PTK2 protein tyrosine kinase 2 beta)
- Stat3 (signal transducer and activator of transcription 3)

Genes annotated directly: involved in, IEA (11):
- Cav3 (caveolin 3)
- Hspd1 (heat shock protein 1 (chaperonin))
- Casr (calcium-sensing receptor)
- Sqstm1 (sequestosome 1)
- Eef2 (eukaryotic translation elongation factor 2)
- Casp9 (caspase 9)
- Myb (Myb proto-oncogene, transcription factor)
- Pink1 (PTEN induced putative kinase 1)
- Eef2k (eukaryotic elongation factor-2 kinase)
- Slc26a5 (solute carrier family 26, member 5)
- Nfe2l2 (nuclear factor, erythroid derived 2, like 2)

Genes annotated directly: involved in, ISO; IEA (4):
Hk2 Prnp Stub1 Sos1

Identifier: GO:0002931
Parent terms: is a response to stress
